Signature: Leukemia_Wilson06_50genes_SigDifferentialClusterB2
Species: Homo sapiens
Database: GeneSigDB
Description: Table S2.2. Genes with significant differential expression patterns between VxInsight cluster B and the rest of the cases
Tissue: Leukemia
Study organism: Human
Platform: affy_HG-U95Av2
Source paper: PMID 16597596, TableS2-21

Genes (49):
PTK2B CNPY3 COPE NCKAP1 HDGF OAZ1 COX7A2L RP11-499P20.2 CFL1 STX4 MAPK8IP1 CLIC2 ISCA1 CYBA PSMB10 DLEU1 AC003102.1 CORO1A MPL NAPA TRIM58 HCLS1 STK17A TAL1 MYD88
S100A4 SELENBP1 LGALS1 AL928654.7 INPPL1 IQGAP1 NCF4 OPTN MAMLD1 PTPN4 KLHL21 C1R PFDN4 ST7 EMP3 RAC2 PTPN6 TMSB10 RACK1 GCLC ACTB PFN1 SIAH2 MYL4
